centronuclear myopathy 5
Rattus norvegicus, Rat Genome Database disease ontology annotations

An autosomal recessive centronuclear myopathy characterized by severe neonatal hypotonia, respiratory insufficiency, and difficulty feeding that has material basis in homozygous or compound heterozygous mutation in SPEG on 2q35.

Identifier: DOID:0111222
Synonyms: CNM5; SPEG-RELATED CONDITION; SPEG-RELATED CONGENITAL MYOPATHY; SPEG-RELATED DISORDERS
Parent terms: is a autosomal recessive centronuclear myopathy
Evidence codes: ISO sequence orthology

Genes annotated directly (2):
- Speg (striated muscle enriched protein kinase): ISO from OMIM; ISO from ClinVar PMID:16199547
- Cyp1b1 (cytochrome P450, family 1, subfamily b, polypeptide 1): ISO from ClinVar PMID:10655546
